Vessels, Lung
Homo sapiens, singleCellBase

Papers: scRNA-seq assessment of the Human lung, spleen, and esophagus tissue stability after cold preservation
Tissue: Lung

Markers, PMID 31892341 (3):
VWF, PECAM1, CCL21
